Organism: Homo sapiens
Source: Harmonizome dataset MW Enzyme Metabolite Associations
Set type: metabolite
Association: protein-metabolite associations from low-throughput or high-throughput metabolomics studies
Measurement: association by data aggregation

Genes (7):
- ACAA1 (acetyl-CoA acyltransferase 1)
- ACAA2 (acetyl-CoA acyltransferase 2)
- ACAT1 (acetyl-CoA acetyltransferase 1)
- ACAT2 (acetyl-CoA acetyltransferase 2)
- EHHADH (enoyl-CoA hydratase and 3-hydroxyacyl CoA dehydrogenase)
- HADHA (hydroxyacyl-CoA dehydrogenase trifunctional multienzyme complex subunit alpha)
- HADHB (hydroxyacyl-CoA dehydrogenase trifunctional multienzyme complex subunit beta)

Set: 3-Oxohexanoyl-CoA
An oxo-fatty acyl-CoA that results from the formal condensation of the thiol group of coenzyme A with the carboxylic acid group of 3-oxohexanoic acid. (Chemical Entities of Biological Interest Ontology, CHEBI_27648)
Link: https://www.kegg.jp/entry/C05269
